GO term: AMPylase activity
Species: Dictyostelium discoideum
Database: Gene Ontology annotations
Description: Catalysis of the reaction: ATP + protein = diphosphate + adenylyl-protein; mediates the addition of an adenylyl (adenosine 5'-monophosphate; AMP group) to L-serine, L-threonine, and L-tyrosine residues in target proteins.
Identifier: GO:0070733
Synonyms: adenosine monophosphate-protein transferase activity
Parent terms: is a adenylyltransferase activity
Aspect: molecular function
Evidence codes: IEA electronic annotation

Genes annotated directly (3):
- DDB_G0269484 (hypothetical protein): enables, IEA
- DDB_G0279299 (hypothetical protein): enables, IEA
- DDB_G0283145 (hypothetical protein): enables, IEA
